Organism: Mus musculus
Source: Mouse Genome Informatics, Mammalian Phenotype annotations of single-gene genotypes

Genes whose perturbation gives this phenotype (8):
- Gdnf (glial cell line derived neurotrophic factor): Gdnf<tm1Lmgd>/Gdnf<+> PMID:11774071
- Rogdi (rogdi homolog): Rogdi<tm1.2Ics>/Rogdi<tm1.2Ics> PMID:38172607
- Itpkb (inositol 1,4,5-trisphosphate 3-kinase B): Itpkb<tm1Ssch>/Itpkb<tm1Ssch> PMID:14517551
- Kit (Kit proto-oncogene receptor tyrosine kinase): Kit<tm1Shta>/Kit<tm1Shta> PMID:18098338
- Chrna3 (cholinergic receptor, nicotinic, alpha polypeptide 3): Chrna3<tm1Bay>/Chrna3<tm1Bay> PMID:10318955
- Fermt1 (fermitin family member 1): Fermt1<tm1Ref>/Fermt1<tm1Ref> PMID:19057668
- Col4a4 (collagen, type IV, alpha 4): Col4a4<m1Btlr>/Col4a4<m1Btlr> PMID:21196518
- Pdx1 (pancreatic and duodenal homeobox 1): Pdx1<tm2Cvw>/Pdx1<tm2Cvw> PMID:16418487

Phenotype: distended stomach
an expansion in the volume of the sac-like structure of the digestive canal between the esophagus and the small intestine, as by stretching or distention
Identifier: MP:0009511
Synonyms: dilated stomach; gastric distension; swollen stomach
Parent terms: is a abnormal stomach morphology
